SR 4370
Homo sapiens, Probes & Drugs

Targets (5):
- HDAC8 (histone deacetylase 8): biochemical pActivity 5.64
- HDAC2 (histone deacetylase 2): biochemical pActivity 6.24
- HDAC6 (histone deacetylase 6): biochemical pActivity 5.43
- HDAC3 (histone deacetylase 3): biochemical pActivity 8.22
- HDAC1 (histone deacetylase 1): biochemical pActivity 6.89
